# GO0036094 small molecule binding

Organism: Mus musculus
Source: miEAA, miRWalk GO mature

microRNAs (2):
mmu-let-7b-5p, mmu-miR-9-5p
